Organism: Homo sapiens
Source: Enrichr library Rummagene transcription factors
Set type: gene sets mined from supplementary tables of open-access papers
Resource: https://rummagene.com/

Genes (221):
CHST11 PGAM1 BOD1L2 FOXP2 TPTE DENND3 DHX38 FLNB CCDC40 VCP RBPJ PRKCA PLEKHF2 GLUL ZMIZ1 BAG1 UBASH3B ACBD3 CDIPT B3GALNT2 BRD3 ESYT2 ODC1 OLFML3 H3-3A
IL6R LEPR LYN FIGNL1 SUMF1 DUSP10 SLC38A2 IRX3 DUSP7 AFF3 SNX9 BTBD9 CORO1C IDH2 FBXO7 NCK2 STARD3NL KIT CHD7 CIAO1 FBXO9 ASAP2 MRPS10 RNF19A ICOSLG
VAV2 AMD1 SLC35E1 EPS8L3 CBX8 ST6GALNAC2 CREB3L2 FAIM ME2 VEGFA PLCG2 KLF13 EIF3E OCIAD2 RMI2 EVL CYB561 GSE1 VASP MCCC2 LCOR ARID1B MYO5A PPP2R2A CD300LF
FBXL5 CD1D AMN1 DOK2 FRG1 SCCPDH BTG2 HLX SMAD3 DPP7 SPI1 FZD6 FOXP1 WBP4 UBTD2 SNX30 PACSIN2 MAN1A1 KHDC1L FCHSD2 RRP1 PPIF RTN4 MAPK6 ABCA1
MAP3K1 MYBL2 TAPT1 RAE1 KHDC1 CXXC5 RUNX2 KIZ TAGAP LRRC8D IER5 SIRAL1 ZCCHC2 CACNA1E LEMD2 KDM4C PIM1 ZNF521 TBL1XR1 AK9 CLEC11A MAPKAP1 NEK6 PPARD GTF2A2
ZBTB10 BCL2 WDR26 GNAI3 TRIB1 SP3 PDE7A OLA1 MYH9 FOXO3 NCALD GATB RBM34 TAP2 SSH1 SRF SPIDR F3 PTBP2 EGFL7 ZBTB18 CMIP SLC25A52 MS4A7 XXYLT1
SLC6A6 HIPK2 CEBPA MTIF3 SCARB1 ULK4 H3-5 MVB12B PSMA6 INPP4A WIPF1 ALG10 TAF1A SSBP3 KCNQ1 QTGAL CTSB NCOA3 AFF1 MRPS18A P2RX4 SLC12A5 EEFSEC ELMO1 ST3GAL2
TBCC CSTF3 RHOBTB2 VAV3 CPQ ADSS2 FUT4 PHLPP1 DERL1 ZNF710 TOP1 CERK ITGA5 DNM1L CCDC200 ALG10B STXBP5 CSF1R RUNX1 TRERF1 INTS10 PARP8 MACROD1 BOD1 SLC25A51
TBC1D8 HIVEP2 CBX4 WT1 TNS3 MICAL2 NUDT14 AHNAK RHOU ENSA ATF3 TPTE2 THTPA IVD PGAM4 CCR1 FZD2 DUSP4 ARHGAP25 PHYKPL ADAM10

Gene set: PMC5474565-onc2016488x2.xlsx-Table S6 MA9 Enhancers - Genes-Genes Closest To MLL-AF9 Enhancers Within The Same TAD KMT2A
Study: PMC5474565
